Cell type: Contractile smooth muscle cell, Aorta
Species: Mus musculus
Database: CellMarker 2.0
Papers: Single-cell analysis of salt-induced hypertensive mouse aortae reveals cellular heterogeneity and state changes. Experimental & molecular medicine 2021 (PMID 34862465)
Tissue: Aorta
Condition: normal

Marker genes (17):
- Acta2 (actin alpha 2, smooth muscle, aorta): experiment (PMID 34862465)
- Des (desmin): experiment (PMID 34862465)
- Myh1 (myosin, heavy polypeptide 1, skeletal muscle, adult): experiment (PMID 34862465)
- Myh10 (myosin, heavy polypeptide 10, non-muscle): experiment (PMID 34862465)
- Myh11 (myosin, heavy polypeptide 11, smooth muscle): experiment (PMID 34862465)
- Myh13 (myosin, heavy polypeptide 13, skeletal muscle): experiment (PMID 34862465)
- Myh14 (myosin, heavy polypeptide 14): experiment (PMID 34862465)
- Myh2 (myosin, heavy polypeptide 2, skeletal muscle, adult): experiment (PMID 34862465)
- Myh3 (myosin, heavy polypeptide 3, skeletal muscle, embryonic): experiment (PMID 34862465)
- Myh4 (myosin, heavy polypeptide 4, skeletal muscle): experiment (PMID 34862465)
- Myh6 (myosin, heavy polypeptide 6, cardiac muscle, alpha): experiment (PMID 34862465)
- Myh7 (myosin, heavy polypeptide 7, cardiac muscle, beta): experiment (PMID 34862465)
- Myh9 (myosin, heavy polypeptide 9, non-muscle): experiment (PMID 34862465)
- Mylk (myosin, light polypeptide kinase): experiment (PMID 34862465)
- Smtn (smoothelin): experiment (PMID 34862465)
- Tagln (transgelin): experiment (PMID 34862465)
- Vcl (vinculin): experiment (PMID 34862465)
